Organism: Mus musculus
Source: Gene Ontology annotations
Aspect: molecular function
Evidence codes: IBA biological aspect of ancestor; IDA direct assay; IEA electronic annotation; ISO sequence orthology; ISS sequence or structural similarity

Genes annotated directly (14):
- Adap2 (ArfGAP with dual PH domains 2): enables, ISO
- Zfyve16 (zinc finger, FYVE domain containing 16): enables, IEA; ISO
- Zfyve9 (zinc finger, FYVE domain containing 9): enables, IEA; ISO
- Zfyve1 (zinc finger, FYVE domain containing 1): enables, ISS; IBA; IEA; ISO
- Snx9 (sorting nexin 9): enables, ISS; IEA; ISO
- Snap91 (synaptosomal-associated protein 91): enables, IDA PMID:9045662; IEA; IBA
- Eea1 (early endosome antigen 1): enables, ISS; IBA; IEA; ISO
- Snx10 (sorting nexin 10): enables, ISS; IEA; ISO
- Wdfy1 (WD repeat and FYVE domain containing 1): enables, IEA; ISO
- Epb41 (erythrocyte membrane protein band 4.1): enables, ISO
- Picalm (phosphatidylinositol binding clathrin assembly protein): enables, IEA; ISS; IBA; ISO
- Mcf2l (mcf.2 transforming sequence-like): enables, IDA PMID:12637522
- Frmpd2 (FERM and PDZ domain containing 2): enables, IBA; IEA; ISO
- Wdfy3 (WD repeat and FYVE domain containing 3): enables, ISO

GO term: 1-phosphatidylinositol binding
Binding to a phosphatidylinositol, a glycophospholipid with its sn-glycerol 3-phosphate residue is esterified to the 1-hydroxyl group of 1D-myo-inositol.
Identifier: GO:0005545
Parent terms: is a phospholipid binding
